Organism: Homo sapiens
Source: miEAA, miRWalk GO mature

microRNAs (17):
- hsa-let-7b-5p
- hsa-miR-1226-3p
- hsa-miR-124-3p
- hsa-miR-148b-3p
- hsa-miR-149-5p
- hsa-miR-183-5p
- hsa-miR-193b-3p
- hsa-miR-23b-3p
- hsa-miR-29c-3p
- hsa-miR-324-5p
- hsa-miR-335-5p
- hsa-miR-3679-3p
- hsa-miR-421
- hsa-miR-484
- hsa-miR-615-3p
- hsa-miR-92a-3p
- hsa-miR-99a-5p

microRNA set: GO0000244 assembly of spliceosomal tri snrnp
